Gene list: TG(20:3n6/24:1(15Z)/22:6(4Z,7Z,10Z,13Z,16Z,19Z))
Species: Homo sapiens
Database: Harmonizome dataset HMDB Metabolites of Enzymes
Link: http://www.hmdb.ca/metabolites/HMDB53831
Set type: metabolite
Association: protein-metabolite associations by manual literature curation
Measurement: association by literature curation

Genes (34):
- APOA1 (apolipoprotein A1)
- APOA4 (apolipoprotein A4)
- APOA5 (apolipoprotein A5)
- APOB (apolipoprotein B)
- APOC3 (apolipoprotein C3)
- APOE (apolipoprotein E)
- CD36 (CD36 molecule (CD36 blood group))
- CEL (carboxyl ester lipase)
- CES1 (carboxylesterase 1)
- CETP (cholesteryl ester transfer protein)
- CPT1A (carnitine palmitoyltransferase 1A)
- CPT1B (carnitine palmitoyltransferase 1B)
- CPT2 (carnitine palmitoyltransferase 2)
- DGAT1 (diacylglycerol O-acyltransferase 1)
- DGAT2 (diacylglycerol O-acyltransferase 2)
- LIPA (lipase A, lysosomal acid type)
- LIPC (lipase C, hepatic type)
- LIPE (lipase E, hormone sensitive type)
- LIPF (lipase F, gastric type)
- LIPG (lipase G, endothelial type)
- LPL (lipoprotein lipase)
- MGLL (monoglyceride lipase)
- MOGAT1 (monoacylglycerol O-acyltransferase 1)
- MOGAT2 (monoacylglycerol O-acyltransferase 2)
- MOGAT3 (monoacylglycerol O-acyltransferase 3)
- MTTP (microsomal triglyceride transfer protein)
- P4HB (prolyl 4-hydroxylase subunit beta)
- PLB1 (phospholipase B1)
- PNLIP (pancreatic lipase)
- PNLIPRP1 (pancreatic lipase related protein 1)
- PNLIPRP2 (pancreatic lipase related protein 2 (gene/pseudogene))
- PNPLA3 (patatin like domain 3, 1-acylglycerol-3-phosphate O-acyltransferase)
- PNPLA4 (patatin like domain 4, phospholipase and triacylglycerol lipase)
- SLC27A1 (solute carrier family 27 member 1)
